Sapovirus Mc10: curated Gene Ontology annotations
Source: UniProt-GOA
Evidence codes: ISS sequence or structural similarity

ribonucleoside triphosphate phosphatase activity (molecular function, GO:0017111)
- ORF1 (Genome polyprotein): enables, ISS
